# positive regulation of positive chemotaxis to cAMP

Organism: Dictyostelium discoideum
Source: Gene Ontology annotations
Aspect: biological process
Evidence codes: IDA direct assay; IMP mutant phenotype

Any process that increases the rate, frequency, or extent of directed movement of a motile cell or organism up a concentration gradient of 3',5'-cAMP.

Genes annotated directly (4):
- calA (hypothetical protein): involved in, IDA PMID:22884799
- DDB_G0292036 (hypothetical protein): involved in, IMP PMID:23576747
- rapC (Ras GTPase): involved in, IMP PMID:38884692
- rasC (Ras GTPase): acts upstream of or within, IMP PMID:20660630

Further genes annotated to more specific terms (3):
- rdeA (Hpt domain-containing protein)
- dhkC (HisK family protein kinase)
- regA (cAMP phosphodiesterase)

Identifier: GO:0061122
Parent terms: is a positive regulation of positive chemotaxis; is a regulation of positive chemotaxis to cAMP
Regulates: positively regulates chemotaxis to cAMP
Child terms with annotated genes: positive regulation of positive chemotaxis to cAMP by chlorinated alkylphenone (3)
